Phenotype: Rh5 photoreceptor of Bolwig organ
Species: Drosophila melanogaster
Database: FlyBase phenotype annotations (phenotypic class, or the anatomical structure affected)
Description: Photoreceptor cell of the larval Bolwig organ that expresses the blue-absorbing rhodopsin Rh5. It follows the Bolwig nerve and terminates in the intermediate larval optic neuropil, where it outputs mainly onto visual projection interneurons (Larderet et al., 2017). Some neurites bypass the larval optic neuropil and project to the adjacent ipsilateral central brain (Keene et al., 2011). It is involved in light-avoidance behavior (Keene et al., 2011). It changes its Rhodopsin expression and becomes an eyelet photoreceptor cell during pupal development (Jean-Guillaume and Kumar, 2022). There are four of these cells per Bolwig organ (Hartenstein et al., 2019; Jean-Guillaume and Kumar, 2022). Their somas are clustered posteroventral to those of the Rh6 photoreceptors (Hartenstein et al., 2019).
Identifier: FBbt:00100100
Synonyms: Bolwig organ Rh5-PRC; Rh5-expressing photoreceptor of Bolwig's organ
Parent terms: is a photoreceptor cell of Bolwig organ

Genes whose perturbation gives this phenotype (1):
- sens (senseless): sens<UAS.cNa> (ectopic) PMID:24385925
